Organism: Homo sapiens
Source: Harmonizome dataset GO Biological Process Annotations 2015
Set type: biological process

Genes (13):
- CAD (carbamoyl-phosphate synthetase 2, aspartate transcarbamylase, and dihydroorotase)
- CMPK1 (cytidine/uridine monophosphate kinase 1)
- DHODH (dihydroorotate dehydrogenase (quinone))
- DPYD (dihydropyrimidine dehydrogenase)
- DUT (deoxyuridine triphosphatase)
- TYMS (thymidylate synthetase)
- UCK1 (uridine-cytidine kinase 1)
- UCK2 (uridine-cytidine kinase 2)
- UCKL1 (uridine-cytidine kinase 1 like 1)
- UMPS (uridine monophosphate synthetase)
- UPP1 (uridine phosphorylase 1)
- UPP2 (uridine phosphorylase 2)
- UPRT (uracil phosphoribosyltransferase homolog)

Set: pyrimidine nucleoside monophosphate biosynthetic process
The chemical reactions and pathways resulting in the formation of pyrimidine nucleoside monophosphate, a compound consisting of a pyrimidine base linked to a ribose or deoxyribose sugar esterified with phosphate on the sugar. (Gene Ontology, GO_0009130)
Link: http://amigo.geneontology.org/amigo/term/GO:0009130
